Organism: Schizosaccharomyces pombe
Source: Gene Ontology annotations
Aspect: biological process
Evidence codes: IBA biological aspect of ancestor; IDA direct assay; IEA electronic annotation; IMP mutant phenotype

Genes annotated directly (6):
- arc2 (ARP2/3 actin-organizing complex subunit Arc34): involved in, IBA
- arc5 (ARP2/3 actin-organizing complex subunit Arc5): involved in, IEA
- arp3 (ARP2/3 actin-organizing complex actin-related protein subunit Arp3): involved in, IMP PMID:11231572; IMP PMID:8978671; IBA; IEA
- cdc3 (profilin): involved in, IMP PMID:8834798
- cdc8 (tropomyosin): involved in, IMP PMID:11231572; IMP PMID:8834798
- fim1 (fimbrin): involved in, IDA PMID:21642440

Further genes annotated to more specific terms (8):
acp1, acp2, arc3, dip1, ppk29, ppk30, ppk38, shd1

GO term: actin cortical patch organization
A process that is carried out at the cellular level and results in the assembly, arrangement of constituent parts, or disassembly of an actin cortical patch, a discrete actin-containing structure found at the plasma membrane in cells, at sites of endocytosis.
Identifier: GO:0044396
Synonyms: actin cortical patch organisation
Parent terms: is a cellular component organization; part of cortical actin cytoskeleton organization
Child terms with annotated genes: actin cortical patch assembly (8)
